microRNA set: BAT3 complex (GO:0071818)
Species: Homo sapiens
Database: miEAA, GO Annotations indirect mature

microRNAs (62):
- hsa-let-7b-5p
- hsa-miR-1185-5p
- hsa-miR-1226-3p
- hsa-miR-1249-5p
- hsa-miR-1265
- hsa-miR-132-5p
- hsa-miR-1321
- hsa-miR-1470
- hsa-miR-149-3p
- hsa-miR-16-5p
- hsa-miR-193b-3p
- hsa-miR-218-5p
- hsa-miR-222-3p
- hsa-miR-3126-5p
- hsa-miR-3128
- hsa-miR-3194-3p
- hsa-miR-331-3p
- hsa-miR-34a-5p
- hsa-miR-34c-5p
- hsa-miR-3605-5p
- hsa-miR-3679-5p
- hsa-miR-378a-5p
- hsa-miR-3925-3p
- hsa-miR-4258
- hsa-miR-4267
- hsa-miR-449a
- hsa-miR-449b-5p
- hsa-miR-4510
- hsa-miR-4667-3p
- hsa-miR-4720-5p
- hsa-miR-4728-5p
- hsa-miR-4739
- hsa-miR-4756-5p
- hsa-miR-4764-5p
- hsa-miR-4786-3p
- hsa-miR-4799-3p
- hsa-miR-4802-3p
- hsa-miR-484
- hsa-miR-548au-3p
- hsa-miR-5588-5p
- hsa-miR-5691
- hsa-miR-6127
- hsa-miR-6129
- hsa-miR-6130
- hsa-miR-6133
- hsa-miR-615-3p
- hsa-miR-6785-5p
- hsa-miR-6797-5p
- hsa-miR-6805-3p
- hsa-miR-6822-3p
- hsa-miR-6834-5p
- hsa-miR-6868-5p
- hsa-miR-6875-5p
- hsa-miR-6883-5p
- hsa-miR-7108-3p
- hsa-miR-744-5p
- hsa-miR-760
- hsa-miR-766-3p
- hsa-miR-8057
- hsa-miR-92a-3p
- hsa-miR-92b-3p
- hsa-miR-942-3p
